# immunoglobulin

Organism: Homo sapiens
Source: Harmonizome dataset GeneRIF Biological Term Annotations
Set type: biological term
Association: gene-biological term associations from literature-supported statements describing functions of genes
Measurement: association by literature curation

Interacting selectively and non-covalently with an antigen, any substance which is capable of inducing a specific immune response and of reacting with the products of that response, the specific antibody or specifically sensitized T-lymphocytes, or both. Binding may counteract the biological activity of the antigen. (Gene Ontology, GO_0003823)

Genes (202):
ROBO1, EP300, SERPINB7, PDCD1, IL13, CNR2, CD38, GABBR1, IRF4, CD300C, F5, ACSF3, CD274, PDIA6, PLA2G6, IL23R, KIRREL2, CD72, TIMD4, APP, EGF, IL4, LOC100289290, IL13RA1, BOC,
ICAM4, LILRB2, NEWENTRY, CCL2, CCR3, PHF11, AICDA, TLR10, LAMP3, IGH, LPL, XRCC4, DOCK8, ZAP70, ICOS, TNFRSF25, XBP1, IL10, UBE2V2, MYBPC3, ABHD2, CD80, FOXP3, TLR7, KIR3DL1,
IGES, SIGLEC5, CMA1, RAD50, VWF, MCM3AP, CD40LG, PICALM, CNTNAP2, TCL1A, CD4, TNF, CCND2, CBFA2T3, IGHV4-31, IGHA1, HOXC4, CD200, VSTM1, IL4R, CGB3, C5, C3, IL6, LGALS1,
IGHG3, DCLRE1C, IL21, PIGR, GRIK4, BTK, CD40, IL1B, HLA-B, IGL, INHBA, S100A12, SYK, VSIG4, NOD1, LTF, IL2RA, MYD88, DEK, TRB, CD19, FCER2, IL17A, MAGEA12, IGKV@,
TLR4, IGHA2, ANK1, TNFSF13B, CD27, GP6, APOA5, CD24, TGFB2, RET, LGI1, MYC, DSG3, CD300A, SPP1, MUC1, HEPACAM, IGHM, IL22, IL1A, BCL6, IGK, HOXB7, FCGRT, CD5,
FCRL4, MOGS, ACSM3, SELP, ANGPTL3, FCRL5, ABCB1, CARD14, PTPRO, NFASC, TTR, ENPP3, AQP2, CFTR, IGHG2, CCL17, TLR1, IGHG1, CTLA4, TNFRSF13B, TSLP, FLG, TIE1, HAVCR1, CXCL8,
CREBBP, IGKC, LAG3, CD79B, ANGPT2, NBN, FCGR1A, FCGR2A, SCGB1A1, ORAI1, IGLV@, FLNC, TBXA2R, F11R, S100B, CXCL17, REV3L, FCAR, ESR1, GPM6B, FCRL1, TP53, FCER1A, FCGR3A, XAGE1B,
BCL2, SPI1, MRE11, HLA-DRB1, FLNA, CAV1, PRDM1, NFKB2, COL17A1, TCF3, TTN, ACE, POLM, CLU, TGFB1, MXRA8, HAVCR2, ITGAM, TFPI, IGHMBP2, TGM3, SNRNP35, PAX5, CEBPA, IL5,
TERT, ICOSLG
